GO term: positive regulation of transcription by glucose
Species: Rattus norvegicus
Database: Gene Ontology annotations
Description: Any process involving glucose that activates or increases the rate of transcription.
Identifier: GO:0046016
Synonyms: up regulation of transcription by glucose; up-regulation of transcription by glucose; upregulation of transcription by glucose
Parent terms: is a carbon catabolite activation of transcription; is a regulation of transcription by glucose
Child terms with annotated genes: positive regulation of transcription from RNA polymerase II promoter by glucose (4)
Aspect: biological process
Evidence codes: IMP mutant phenotype

Genes annotated directly (1):
- Srf (serum response factor): involved in, IMP PMID:20655308

Further genes annotated to more specific terms (4):
- Ogt (O-linked N-acetylglucosamine (GlcNAc) transferase)
- Mlxipl (MLX interacting protein-like)
- Kat2b (lysine acetyltransferase 2B)
- Mlx (MAX dimerization protein MLX)
